Organism: Homo sapiens
Source: ChEA3 tissue library, liver
Content: genes co-expressed with the factor in samples of this tissue

Co-expressed genes (300):
MXRA8, PDZRN3, B3GNT9, ARHGAP1, TMEM184B, SLC39A13, SPARC, GPX8, MPZL1, COL16A1, LORICRIN, VSIG8, ROBO3, INSC, CDRT15P2, BRF2, PANX3, EXT2, SPRR2D, CTF1, CHN1, CHSY1, LOXL1, KAZALD1, EFEMP2,
ABR, DMP1, CH17-164J11.1, CACNA1I, TMEM119, RASL11B, KRTAP6-2, AC072052.7, ADGRA2, TBX5, PCSK2, COL3A1, ATP5PBP5, EVA1B, ISM1, RP11-304F15.5, ANTXR1, CYTH3, IBSP, ZBTB7C, RP11-124G5.2, ALX4, OR7E154P, MEPE, GLI1,
CFAP300, LAMP5, RBFOX2, TAX1BP3, MAN1B1, DKK3, COL1A2, RIIAD1, AC000041.10, RPS26P2, RP11-627D16.2, TSPAN5, TPBG, SPRR2C, GEM, BNIP3P41, RHBDF1, RIPPLY2, TMSB4XP8, CTD-2367A17.1, PTX4, HIC1, OR7E157P, SGCG, UBTFL8,
KLKP1, CCNQP3, FRMD8, COL1A1, KLK15, ATG13, SLC9A1, FAP, RTL8B, PIAS3, SPOCK3, GABRA4, LIPI, CKAP4, SLC7A8, FIBIN, RP11-973N13.5, FZD7, ANO4, SOST, LAYN, COL11A2, TMEM240, PI4KB, SMAD6,
CD248, MAP6, P3H4, RTL8C, KLK2, RP1-140J1.4, CLIP3, ATN1, LEF1, CELF3, COL15A1, FKBP9, DCHS2, ELN, RP11-375A20.1, XXYLT1, NXN, MMP23B, GGN, PNMA8A, CSNK1E, EHD2, CHPF2, TRIM62, MEIS3,
TMEM132C, NIPAL3, TUSC3, PCDH18, S1PR3, MARVELD1, CAVIN3, UAP1L1, FMN2, ATP6V1G2, SOX8, ITM2C, PARVA, CLEC11A, SERPINH1, AC016727.3, NID2, DPP7, PLCB4, GLT8D2, RNF112, TMEM165, GPC4, CD44, CLSTN1,
PXDN, RRAGC, PLPPR4, MB21D2, PGM5, NALF1, CPZ, RP11-330M2.3, LPAR1, PYGO1, CDRT15L2, PAFAH1B1, UPK2, GNB3, RXFP3, HMGN1P13, METRNL, CORO2B, KCNH5, TLCD3A, MYO1C, MFAP2, PPP2R1A, ANXA5, DBIL5P,
KDELR3, CCN3, WLS, ARMCX1, FZD2, RAC1, CBX6, CHST14, FBLN5, TWIST1, KCNG1, LRP4, PLPPR2, ARHGEF17, BFSP1, P3H3, SP7, NUDT11, ARMCX2, DSTN, RTN4, ZDHHC7, NFATC4, CYP4F34P, MXRA7,
PRAF2, SMIM43, WFIKKN2, TMEM98, NSG1, CADPS, RAB11FIP5, DPF2, S100A5, DBN1, CPT1C, KCNK12, CIMIP2B, RP11-458I4.2, AZIN2, TSPYL3, CACNB3, ALDH1A3, PPP3CB, CACNA2D3, TMEFF2, CAPN2, AC009237.17, AC009238.7, CTD-2651B20.2,
C1QTNF7, HOXB2, KIRREL1, DKK2, CALU, UNC5B, RP11-216M21.4, PPM1AP1, TPM2, OPN1LW, OSR2, CLEC4GP1, FRZB, CDKN1A, PDLIM7, AC013403.13, PLD3, MUCL1, DACT1, TIMP3, FBLIM1, CDH24, FJX1, ATP6V1H, GPR173,
FAM90A20, ROR2, TSPYL5, MBOAT7, JHY, TMEM237, GLI2, SFXN3, LRRC3B, KLK3, DDX24, MAGED2, FOXL1, LRRN4CL, MFGE8, CD8B2, GPR161, RPL12P30, PEA15, GRID2IP, COL5A1, ADAMTS2, LRP10, MAP1A, TXLNB,
CDK15, RP11-54D18.2, TP53I11, SMG6, FKBP10, SCUBE3, PHLDA3, OLFML3, SPIN1, LDOC1, HSPB7, MEIS3P1, RP11-187C18.3, SLC7A4, OGN, PAPPA, MOXD1, CNR1, TRIM32, CERS5, VLDLR, RP11-269G24.7, PTK7, YWHAQ, FIBCD1

Transcription factor: CREB3L1 (cAMP responsive element binding protein 3 like 1)
